Organism: Aspergillus nidulans FGSC A4
Source: Gene Ontology annotations
Aspect: biological process
Evidence codes: IEA electronic annotation

Genes annotated directly (3):
- ANIA_06297: involved in, IEA
- skpA (SCF ubiquitin ligase subunit skpA): involved in, IEA
- ANIA_03758 (ATP11 family protein): involved in, IEA

Further genes annotated to more specific terms (254):
nip1, ANIA_04721, ANIA_09062, ANIA_06041, aspD, ANIA_08120, ANIA_11056, tubA, ANIA_10525, ANIA_02991, ANIA_10058, ANIA_06913, cox16, sld2, alpA, ANIA_06632, hsp60, ANIA_05813, ANIA_10643, mipA, ANIA_08073, AN5954, ANIA_01448, ANIA_06575, ANIA_01635,
vma21, asf1, ANIA_10609, ANIA_03785, spb4, ANIA_04863, ANIA_03131, ANIA_10943, ANIA_02756, clf1, ANIA_01469, ANIA_02886, ANIA_06828, ANIA_01371, ANIA_01081, ANIA_04918, ANIA_02992, ANIA_01245, ANIA_08170, rvb1, csnH, ANIA_05992, ANIA_01013, ANIA_05224, ANIA_05995,
nudE, ANIA_08236, pre2, ANIA_01353, ANIA_05960, ANIA_04835, ANIA_11304, rcf1, ANIA_00134, ANIA_06067, ANIA_01776, cbp4, ANIA_04753, ANIA_04560, rpt3, ANIA_04731, rvb2, ANIA_03068, ANIA_02283, tif35, ANIA_05774, ANIA_10182, ANIA_02263, cox5b, ANIA_00643,
ANIA_02491, ANIA_04073, ANIA_00632, ANIA_01188, ANIA_00906, ANIA_06310, AN1951, esf2, ANIA_08698, AN2103, hulA, toa2, ANIA_06593, ANIA_05911, ANIA_10200, ANIA_06176, ANIA_06397, ANIA_01066, mdmB, ANIA_02693, ANIA_06554, ANIA_10519, AN1361, ANIA_04842, ANIA_10178,
ANIA_00140, ANIA_02147, ANIA_05873, candA-N, pfy1, ANIA_07447, ANIA_03907, ANIA_02731, ANIA_04602, ANIA_00306, ANIA_05865, ANIA_03022, ANIA_00864, ANIA_04307, ANIA_04551, prp8, ANIA_07290, ANIA_09481, ANIA_00960, ANIA_03450, cwc2, ANIA_06728, ANIA_09090, ANIA_06735, ANIA_01205,
ANIA_00228, ANIA_03223, ANIA_03116, ANIA_08874, ANIA_02007, rpL3, ANIA_01802, ANIA_09065, ANIA_00728, sar1, ANIA_10717, ANIA_01260, pim1, tif32, ANIA_06738, ANIA_04458, ANIA_07440, ANIA_00872, hcr1, ANIA_11127, ANIA_04388, ANIA_07185, ANIA_08001, ANIA_07549, ANIA_02769,
ANIA_06070, spt6, ANIA_04431, ANIA_07525, ANIA_10055, ANIA_04164, atp23, ANIA_00957, ANIA_01237, ANIA_01507, ANIA_01936, ANIA_02105, ANIA_01495, syf1, nctB, ANIA_04360, ANIA_04492, ANIA_03062, pre9, rpt1, ANIA_06902, ANIA_07350, ANIA_10139, ANIA_01209, prt1,
int6, cdc123, ANIA_02420, ANIA_03156, ANIA_02176, ANIA_10261, ANIA_07047, ANIA_01149, ANIA_10940, ANIA_10497, ANIA_10194, ANIA_01230, ANIA_11175, ANIA_00328, cox23, mrd1, ANIA_06908, ANIA_04766, ANIA_05531, hhoA, drs1, ANIA_01005, ANIA_04033, AN1270, hhfB,
ANIA_10569, ANIA_00043, AN7540, ANIA_10501, ANIA_00757, pre4, ANIA_07559, ANIA_05921, ANIA_04470, ANIA_00794, ANIA_05008, ANIA_00703, wos2, isy1, hhfA, ANIA_06988, ANIA_04867, pno1, tif34, nudG, ANIA_00108, ANIA_07497, ANIA_08183, ANIA_02213, ANIA_04236,
ANIA_01700, ANIA_04708, tif6, ANIA_09092, ANIA_05530, rpt4, rps0, ANIA_08491, nut1, ANIA_02734, radC, ANIA_10145, AN4259, ANIA_06681, ANIA_06600, ANIA_04300, hhtA, ANIA_06584, LSM4, ANIA_08232, MZM1, nap1, ANIA_02088, ANIA_05115, ANIA_05724,
ANIA_04928, AN3055, ANIA_05116, candA-C

GO term: protein-containing complex assembly
The aggregation, arrangement and bonding together of a set of macromolecules to form a protein-containing complex.
Identifier: GO:0065003
Synonyms: cellular protein complex assembly
Parent terms: is a cellular component assembly; is a protein-containing complex organization
Child terms with annotated genes: septin ring assembly (3); SRP-dependent cotranslational protein targeting to membrane, signal sequence recognition (1); tubulin complex assembly (7); NADH dehydrogenase complex assembly (9); SCF complex assembly (2); COP9 signalosome assembly (1); cytochrome complex assembly (24); protein-RNA complex assembly (87); mitochondrial respiratory chain complex assembly (43); respiratory chain complex II assembly (4); proteasome assembly (20); pore complex assembly (3); COPII vesicle coat assembly (2); clathrin coat assembly (2); chaperone-mediated protein complex assembly (5); protein polymerization (16); protein complex oligomerization (4); kinetochore assembly (15); protein-DNA complex assembly (39); proton-transporting two-sector ATPase complex assembly (10); mitochondrial outer membrane translocase complex assembly (2); DNA repair complex assembly (5); eukaryotic translation initiation factor 4F complex assembly (1); lateral cortical node assembly (1); eukaryotic translation initiation factor 2 complex assembly (1); RNA polymerase I assembly (1); RNA polymerase II core complex assembly (1); RNA polymerase III assembly (1)
